Gene set: RERFLCMS LUNG
Species: Homo sapiens
Database: Enrichr library Cancer Cell Line Encyclopedia
Set type: genes highly expressed in a cancer cell line relative to other lines
Resource: https://portals.broadinstitute.org/ccle/home

Genes (55):
- ADGRG2 (adhesion G protein-coupled receptor G2)
- C11orf86 (chromosome 11 open reading frame 86)
- CCL26 (C-C motif chemokine ligand 26)
- CD14 (CD14 molecule)
- CDK5RAP2 (CDK5 regulatory subunit associated protein 2)
- CHRNA9 (cholinergic receptor nicotinic alpha 9 subunit)
- CST1 (cystatin SN)
- CST2 (cystatin SA)
- CST4 (cystatin S)
- CYP4F11 (cytochrome P450 family 4 subfamily F member 11)
- DIO2 (iodothyronine deiodinase 2)
- DIRAS3 (DIRAS family GTPase 3)
- DPEP3 (dipeptidase 3)
- DRD1 (dopamine receptor D1)
- EFHC2 (EF-hand domain containing 2)
- EID3 (EP300 interacting inhibitor of differentiation 3)
- F2RL2 (coagulation factor II thrombin receptor like 2)
- FGFBP2 (fibroblast growth factor binding protein 2)
- GAGE1 (G antigen 1)
- GLP2R (glucagon like peptide 2 receptor)
- H3C2 (H3 clustered histone 2)
- HHIPL2 (HHIP like 2)
- HTRA3 (HtrA serine peptidase 3)
- IL24 (interleukin 24)
- INSL4 (insulin like 4)
- IQSEC2 (IQ motif and Sec7 domain ArfGEF 2)
- LGSN (lengsin, lens protein with glutamine synthetase domain)
- LINC00473 (long independently transcribed non-coding RNA 473)
- LINC01465 (long independently transcribed non-coding RNA 1465)
- LOC100505478
- LOC100506190
- LOC100506870
- LOC401052
- LOC441601
- MAGEA10 (MAGE family member A10)
- MAGEA4 (MAGE family member A4)
- MFF (mitochondrial fission factor)
- NEFM (neurofilament medium chain)
- NR0B1 (nuclear receptor subfamily 0 group B member 1)
- OSGIN1 (oxidative stress induced growth inhibitor 1)
- PASD1 (PAS domain containing repressor 1)
- PDK4 (pyruvate dehydrogenase kinase 4)
- PTPRN (protein tyrosine phosphatase receptor type N)
- RSPO3 (R-spondin 3)
- SAGE1 (sarcoma antigen 1)
- SCARA5 (scavenger receptor class A member 5)
- SERPIND1 (serpin family D member 1)
- SLC51B (SLC51 subunit beta)
- SLCO2B1 (solute carrier organic anion transporter family member 2B1)
- SMOX (spermine oxidase)
- SPINK4 (serine peptidase inhibitor Kazal type 4)
- TCF21 (transcription factor 21)
- TNFSF11 (TNF superfamily member 11)
- TPPP3 (tubulin polymerization promoting protein family member 3)
- TRPA1 (transient receptor potential cation channel subfamily A member 1)
